Casein kinase 1δ-IN-1
Homo sapiens, Probes & Drugs

Targets (5):
- ALDH1A1 (aldehyde dehydrogenase 1 family member A1): biochemical pActivity 4.7
- RORC (RAR related orphan receptor C): biochemical pActivity 5.42
- FBXO3 (F-box protein 3): biochemical pActivity 4.85
- KDM4E (lysine demethylase 4E): biochemical pActivity 4.5
- FFP: biochemical pActivity 4.05
